HKR1
Homo sapiens, miEAA, NPInter mature

microRNAs (13):
hsa-miR-106a-3p, hsa-miR-106b-3p, hsa-miR-125b-5p, hsa-miR-129-5p, hsa-miR-134-5p, hsa-miR-20b-3p, hsa-miR-214-5p, hsa-miR-3118, hsa-miR-410-3p, hsa-miR-506-3p, hsa-miR-519d-3p, hsa-miR-526b-3p, hsa-miR-93-3p
